Gene set: GOMF_GLUCOSYLTRANSFERASE_ACTIVITY
Species: Homo sapiens
Database: MSigDB 2026.2.Hs, GO molecular function
Description: glucosyltransferase activity
Exact source: GO:0046527

Members (25):
ALG10, ALG10B, ALG5, ALG6, ALG8, B3GLCT, EPM2A, GBA1, GBA2, GLT8D1, GLT8D2, GYG1, GYG2, GYS1, GYS2, PLOD3, POGLUT1, POGLUT2, POGLUT3, UGCG, UGGT1, UGGT2, UGT2B7, UGT3A1, UGT3A2
